vertebrate
Homo sapiens, Harmonizome dataset GeneRIF Biological Term Annotations

Set type: biological term
Association: gene-biological term associations from literature-supported statements describing functions of genes
Measurement: association by literature curation

Genes (96):
- SYNE1 (spectrin repeat containing nuclear envelope protein 1)
- MCPH1 (microcephalin 1)
- ANAPC7 (anaphase promoting complex subunit 7)
- KITLG (KIT ligand)
- C1QL1 (complement C1q like 1)
- MIR302A (microRNA 302a)
- KNL1 (kinetochore scaffold 1)
- L3MBTL1 (L3MBTL histone methyl-lysine binding protein 1)
- BCOR (BCL6 corepressor)
- GLTPP1 (glycolipid transfer protein pseudogene 1)
- DYNLL1 (dynein light chain LC8-type 1)
- SHH (sonic hedgehog signaling molecule)
- LGSN (lengsin, lens protein with glutamine synthetase domain)
- BTRC (beta-transducin repeat containing E3 ubiquitin protein ligase)
- COL1A1 (collagen type I alpha 1 chain)
- WNT1 (Wnt family member 1)
- UBE2N (ubiquitin conjugating enzyme E2 N)
- SMAD2 (SMAD family member 2)
- SALL3 (spalt like transcription factor 3)
- SALL2 (spalt like transcription factor 2)
- OPN4 (opsin 4)
- MYO19 (myosin XIX)
- MSL2 (MSL complex subunit 2)
- SALL1 (spalt like transcription factor 1)
- TAP1 (transporter 1, ATP binding cassette subfamily B member)
- ARAF (A-Raf proto-oncogene, serine/threonine kinase)
- NR2E3 (nuclear receptor subfamily 2 group E member 3)
- TEAD1 (TEA domain transcription factor 1)
- AGO3 (argonaute RISC catalytic component 3)
- ZAR1 (zygote arrest 1)
- CENPH (centromere protein H)
- SENP3 (SUMO specific peptidase 3)
- GLRX2 (glutaredoxin 2)
- ALOX15 (arachidonate 15-lipoxygenase)
- PAK1 (p21 (RAC1) activated kinase 1)
- NOTCH1 (notch receptor 1)
- SALL4 (spalt like transcription factor 4)
- GRIN2B (glutamate ionotropic receptor NMDA type subunit 2B)
- MEF2C (myocyte enhancer factor 2C)
- HHIP (hedgehog interacting protein)
- P2RX5 (purinergic receptor P2X 5)
- E2F1 (E2F transcription factor 1)
- DUX4L1 (double homeobox 4 like 1 (pseudogene))
- GPC1 (glypican 1)
- ACTR6 (actin related protein 6)
- GLI3 (GLI family zinc finger 3)
- STT3B (STT3 oligosaccharyltransferase complex catalytic subunit B)
- DKK1 (dickkopf Wnt signaling pathway inhibitor 1)
- POLH (DNA polymerase eta)
- CBX5 (chromobox 5)
- DSCAM (DS cell adhesion molecule)
- RAD51 (RAD51 recombinase)
- FEZF2 (FEZ family zinc finger 2)
- MEF2A (myocyte enhancer factor 2A)
- ERBB2 (erb-b2 receptor tyrosine kinase 2)
- PROX1 (prospero homeobox 1)
- CENPK (centromere protein K)
- CD38 (CD38 molecule)
- COL1A2 (collagen type I alpha 2 chain)
- ACAD9 (acyl-CoA dehydrogenase family member 9)
- IL6 (interleukin 6)
- SUMO1 (small ubiquitin like modifier 1)
- DICER1 (dicer 1, ribonuclease III)
- NPM1 (nucleophosmin 1)
- EDNRB (endothelin receptor type B)
- CGN (cingulin)
- GTF2I (general transcription factor IIi)
- USP33 (ubiquitin specific peptidase 33)
- CDC27 (cell division cycle 27)
- KAT2A (lysine acetyltransferase 2A)
- RAF1 (Raf-1 proto-oncogene, serine/threonine kinase)
- BST1 (bone marrow stromal cell antigen 1)
- MIRLET7A3 (microRNA let-7a-3)
- EDNRA (endothelin receptor type A)
- NUMA1 (nuclear mitotic apparatus protein 1)
- SENP5 (SUMO specific peptidase 5)
- MED12 (mediator complex subunit 12)
- CHEK1 (checkpoint kinase 1)
- MESP1 (mesoderm posterior bHLH transcription factor 1)
- MEF2D (myocyte enhancer factor 2D)
- RACK1 (receptor for activated C kinase 1)
- CENPI (centromere protein I)
- EEF2K (eukaryotic elongation factor 2 kinase)
- SENP6 (SUMO specific peptidase 6)
- NODAL (nodal growth differentiation factor)
- OASL (2'-5'-oligoadenylate synthetase like)
- CDH1 (cadherin 1)
- MOS (MOS proto-oncogene, serine/threonine kinase)
- MDFI (MyoD family inhibitor)
- CYGB (cytoglobin)
- CETN2 (centrin 2)
- ANXA13 (annexin A13)
- GLTP (glycolipid transfer protein)
- CFTR (CF transmembrane conductance regulator)
- AHR (aryl hydrocarbon receptor)
- HBA2 (hemoglobin subunit alpha 2)
